Disease: autosomal recessive nonsyndromic deafness 77
Species: Homo sapiens
Database: Rat Genome Database disease ontology annotations
Description: An autosomal recessive nonsyndromic deafness that is characterized by postlingual onset with moderate to profound, progressive hearing loss and has material basis in mutation in the LOXHD1 gene on chromosome 18q21.
Identifier: DOID:0110525
Synonyms: autosomal recessive deafness 77; autosomal recessive deafness type 77; AUTOSOMAL RECESSIVE NONSYNDROMIC HEARING LOSS 77; DFNB77
Parent terms: is a autosomal recessive nonsyndromic deafness
Evidence codes: EXP inferred from experiment; IAGP association of genotype and phenotype

Genes annotated directly (1):
- LOXHD1 (lipoxygenase homology PLAT domains 1): EXP from CTD; IAGP from ClinVar; IAGP from OMIM; 17 more
